# double-stranded DNA endonuclease activity

Organism: Sus scrofa
Source: Gene Ontology annotations
Aspect: molecular function
Evidence codes: IBA biological aspect of ancestor

Catalysis of the hydrolysis of ester linkages within a double-stranded DNA molecule by creating internal breaks.

Genes annotated directly (1):
- RAG1 (recombination activating 1): contributes to, IBA

Identifier: GO:1990238
Synonyms: double-stranded DNA endodeoxyribonuclease activity
Parent terms: is a DNA endonuclease activity; is a hydrolase activity, acting on ester bonds
